# PMC4540202-cddis2014370x2.xls-Sheet1-Table S2 MEIS2-responsive Genes MEIS2

Organism: Homo sapiens
Source: Enrichr library Rummagene transcription factors
Set type: gene sets mined from supplementary tables of open-access papers
Resource: https://rummagene.com/

Genes (1106):
SHC1, CERS3, KCTD12, ZC3H18, KLF9, ATP6V1A, LMBRD1, RAMP2, PCNP, LMAN1, KIF4B, DENND5B, KCTD21, EFHC1, HERC3, BTN1A1, RASA4, CNGB1, GARIN1B, CD276, PGM2L1, BCL6, SYNPO2, RRM2, DNAJB4,
GEMIN6, RALB, SIMC1, RND3, TOX, TFDP3, FANCI, CDC23, BHLHE41, IQCN, UHMK1, TRAPPC3, ZNF836, NIPSNAP3B, CPT1A, ZDHHC20, CLIP3, TMEM161B, DCLRE1A, ARID4A, CLCC1, ANKRD31, PTGR2, RNF11, CLSTN2,
ATP6V0A1, FRMD3, ADAMTS7, CHML, TBC1D12, S100A10, TRPA1, KIF4A, CADPS, ARHGAP32, POLA1, UNG, ZNF732, MAPK10, ASH1L, EDEM2, HAUS4, FREM1, WNT2B, TNNT2, MFAP4, STAT2, GABRR2, ADCYAP1R1, HTATIP2,
BET1, CYP3A5, B3GNT5, TTLL3, SMYD5, CIZ1, TAS2R7, BNC2, CLDN12, IFNGR2, HOXD10, PKMYT1, ATP6AP1, SLC9A6, CBLL1, DYNC2H1, DTD2, CCNE2, CENPP, MCF2, TENT4B, NTNG1, RGS5, LSMEM1, CTSS,
BRIP1, SLC9A9, ZNF431, MAP2K6, CLSTN3, PGAM2, ANXA2P2, NETO2, SLC25A13, CYP20A1, MCM10, TSPYL2, GNPDA1, PAK3, INSIG1, NSMCE1, RRM2B, TMEM214, SLC37A4, KDM7A, DPH5, DIAPH3, LBH, UTP20, GDNF,
STMN2, ABAT, REC8, VPS26A, FAM151B, RAB40AL, FANCL, CDKL4, STRA6, CCNK, TOM1L1, VRK1, HORMAD1, TGFB2, AGPAT4, GAL, RAB4B, CFAP20DC, YPEL2, TERF2IP, DDX11, MRS2, FAM222A, STK17B, CACNG4,
HAUS1, VIM, SHTN1, KDM4A, FBN1, ECI2, ESPL1, PIGW, TIMP2, ORC6, ATOSA, RAD51B, PHKA1, DHTKD1, IKZF4, SLF1, CHEK2, NHERF1, VWA5A, SRRM1, CRYBG3, SNURF, OLFM3, YBEY, NEK11,
AVIL, GATA2, RUMY1, NPY, KAT2B, CAMK4, RAB30, HSD17B6, AOX1, OR4F16, STAT1, CEP41, TAS2R10, CTSL, ZNF841, TOPORS, EFR3A, GDF9, ARAF, KICS2, ZNF880, CXADR, UBQLN4, PNRC1, GAB2,
TBC1D2, TPRG1L, MIS18BP1, SLC7A11, WDHD1, DYNC1I1, ZNF791, GM2A, CCDC146, NASP, SMARCD3, ARL9, DUT, NUDT12, SCAF4, MBOAT4, AHNAK2, SLC10A5, ZDHHC11B, LRRC8C, H2AC8, SPC24, TUBB3, EXOC8, FAM117B,
LIN28B, TTLL4, YOD1, RFTN1, ANXA4, STOML2, TSC22D1, PPP2R2B, ZNF286B, SUCO, ZRANB3, SLC2A3, ZFTRAF1, CMYA5, MIA3, POPDC1, TMEM216, CAB39L, PRRC2A, ACTR10, NEIL3, CREBRF, H2AC7, MECOM, SIX4,
CHRNB2, CMBL, SORCS1, FHDC1, MELK, MAPDA, ATP1A3, MTFR1L, MSH5, TYMS, COX7A2, CDC37L1, RUMY4, CLASP2, CDCA7L, MOSPD2, CCDC167, CENPK, DNAJB9, CDH7, BCAT2, TRANK1, PCLO, DCAF6, TRIM69,
PCMTD1, RBBP4, CNKSR3, PIR, FAT1, KDM4D, NAE1, SELENOW, MLH3, ZNF174, VWA3A, SHOX2, CLSPN, HERPUD1, DERL1, MMS22L, SULT1C4, SLC35F2, ANKS1B, SBK1, CADM2, PRIMPOL, CPEB3, DBP, ATP11B,
PARP8, SRD5A3, MORC2, NKAIN1, VASH2, CCP110, NCEH1, TBC1D9, ZFP36L2, KIF15, ADAM15, PEG10, BAZ2B, DARS2, ACTN4, ZDHHC11, PRKAB2, ZNF597, CHRM2, ENG, CFAP68, CHST5, SULT1C3, KLHL28, LRRC66,
TMEM67, BRCA1, GRK5, TCP11L2, ZBTB41, SMCO4, RPS6KA5, HDAC9, CYB5D1, GNS, SYTL2, SUPT16H, STAC, RNASEH2B, HIRIP3, HTR2B, LOX, NFAT5, MKI67, BNIPL, ZNF726, CD200R1L, PEMT, FNTB, SHISA3,
DDX11L8, DCN, ZNF90, RSPH4A, CDC45, TRIM23, YIPF7, COCH, BCL2L14, AFAP1, OR2L2, ARRDC4, APOBEC3F, TAF1L, TPTE, PRXL2C, ATP6V1B1, TPGS2, WDR83OS, SC5D, MYB, STAT3, TLCD1, RCOR2, TOMM20L,
CENPI, ITGA9, FOXM1, MOB3A, KIF5C, ANKRD7, PARP11, DKK1, TFRC, PLEKHA3, NCDN, PDP1, CHST6, ARL2, CHAF1B, NAP1L3, TLE1, RIIAD1, MINDY2, PGAP1, PPP2R5B, PRELID3B, NEMP1, SLC29A1, EME1,
TRIM52, ACADSB, PRDM1, BEGAIN, RAB3A, MAPK8IP1, NSG2, CALHM5, PLGRKT, PDGFRA, PRUNE2, NTAN1, PALMD, NEXN, CPSF6, TNFSF13B, CHRNB4, ZNF117, RAB40A, POM121C, DONSON, SLC16A7, ADAM12, SEC24D, AS3MT,
TGM2, ZNF735, ZMAT5, CSAD, NSMCE4A, WDR37, LTB4R, MGP, FTL, GAP43, DUSP3, PDE8B, CCDC33, FLACC1, MAP3K13, RIOX2, PACS1, PDK2, STMN4, POR, CREBL2, MSRB2, ZNF722, MNS1, ADGRG2,
PLEKHM3, CCDC150, TSPAN18, HSPA13, MPP4, SCAMP5, POFUT2, POLR3D, IL20RB, KIF26B, SMC6, GALNT3, LYST, MPDU1, ZWILCH, TAGLN3, SMPD1, RNF170, SLITRK6, CEP44, PRIMA1, APLP1, CNTNAP5, MCFD2, DYM,
ZFPM2, HYKK, TMEM245, NCAPG2, POLD3, TMEM106C, SLC27A6, MBNL3, GINS2, CLEC4A, CDH11, CYREN, SLC7A5, EML2, BRWD3, HPDL, NARF, ZNF654, ODF2L, MBNL2, GET4, KCNIP4, APOBEC3B, PTPRK, CAMSAP2,
APOBEC3H, HIPK3, ACOT12, PCDHB1, SAMTOR, MSTN, MLLT1, OR2L5, TYW3, MYBL1, RCL1, POPDC3, GRK4, APLNR, PLOD2, CENPH, SUOX, RPL15, YPEL5, SLC35D4, MMACHC, TMEM38A, FLVCR1, SPDYA, AARS1,
RPS6KL1, DNA2, ZC3HAV1L, P4HA2, FANCD2, SLC43A3, DDX12P, GLMP, JPH1, LPCAT3, KBTBD8, GABRG2, WASF1, CDK15, UQCRFS1, DLG2, SETD7, PDXK, H2BC13, TMEM62, APPL1, ANAPC1, P4HTM, DNAH11, HS3ST2,
RIOK3, TMEM9B, HOXD4, SLC1A5, SPAG16, LGR5, HRH4, METTL25B, CREB1, DTL, CHURC1-FNTB, MAN2B2, MAP6, C7, CDON, ZNF708, KHDRBS3, SGTB, EAPP, DNAAF11, MTHFD1L, PLP2, ZNF267, RXYLT1, RAB40B,
ZNF286A, MORC3, IL17RD, CARNMT1, HSPH1, CDCA7, ZNF506, RNF6, DNAJC27, ZNF585B, DAG1, NUDCD1, PIK3IP1, BRMS1, RFK, ADAM32, TMEM116, LMBR1L, MYH15, GNG3, ALDH8A1, KIDINS220, OR2L8, SGO1, NPL,
TOLLIP, ZNF585A, CNTFR, SERINC1, SEMA3C, NPM3, HYCC2, RFX3, DAAM1, C5, CD44, SENP7, PAK1, ZNF490, MXD1, APOBEC3G, EDEM3, WDR76, ST6GAL1, CHRM3, CHIC1, NOSTRIN, FBXO5, CEMIP2, LDHAL6A,
THAP1, TRIM37, DNTTIP1, TSHZ1, TSPYL1, LUM, URM1, CCDC47, KPNA6, TM2D3, RMI1, RASA4B, LRRTM2, SLC18A2, KIAA0319L, EZR, GULP1, AP2M1, UNC80, PLCXD3, TMEM108, PIGS, FGL1, COMMD3-BMI1, CDIN1,
PFN2, NIPSNAP3A, CPEB4, H3C15, BRD10, SLC12A8, PHLDA1, TAF13, WDR47, PTPRR, IAH1, TRIP13, DRD2, ABHD2, POMGNT1, GPR137C, RIGI, TMEM119, SYNJ1, RIBC2, FHIT, JAK2, ZBTB5, H3C13, PGF,
MARCHF11, CPE, CHCHD7, ZDHHC16, TIMELESS, CPNE2, PRDM5, TRAPPC1, EFNB2, TTYH3, C1D, ZBTB20, GFRA2, NOVA1, SMARCA2, DPYS, IQCB1, TOGARAM1, N4BP2, UQCRFS1P1, ERCC5, DGKI, TSPAN14, HGF, THAP4,
NRM, PNPLA6, ENY2, SLC41A2, ALDH1L2, TAF6, E2F7, NEMP2, GCFC2, ROPN1L, ROCK1, GNPNAT1, NEDD1, ORMDL3, PZP, BPNT2, CBLB, BMI1, NF1, BAG6, TRIM25, SYNJ2BP, TSPAN8, CDH2, TMEM109,
SERINC3, CCDC62, EMP2, ARL6IP5, CD46, TBCK, LDHA, GMNN, BCKDHA, TNIK, AKAP9, VAT1, OGA, BLM, ZNF679, LANCL2, SEMA6D, ISOC1, PELI2, LSM11, STAR, KLHL24, CAPNS1, BDH2, KIFC1,
TAS2R3, GOLGA2, PCLAF, PTCD2, H1-6, BGN, ELP3, ATP2B4, CTSV, PPP4R3B, PCDH9, LDB2, SUMF2, ATP5MF, GABBR1, TMEM45A, PRIM1, NUCB2, ADH5, SPRYD3, ADAMTS19, MIF4GD, MTHFD1, SGK1, WDR17,
CDK6, POM121B, MRPL9, PLK4, NMU, RPAP1, CMTM7, CDKN1B, VANGL1, PRSS12, TMEM154, PM20D2, MSS51, MCUB, METAP1D, BASP1, RPL27A, IPMK, ATP6V0E1, COX16, GNG11, HCFC2, RDM1, PPM1K, ZMAT1,
HPCAL1, PARM1, UBE2W, ANO10, TAF12, ITGB5, TP53INP1, LRRC39, CPNE1, RNF103, ALG8, POLA2, CD200R1, CLMP, ITGB3BP, ARRDC3, GCM1, PSPH, FABP6, TEX12, LRP1B, TAS2R4, NME5, TPTE2, ACOX1,
MARK2, WIPF1, WBP1, CENPE, BRWD1, E2F5, FRMD6, MCCC2, FAM8A1, GAB4, QSOX1, MDC1, SSR1, TMEM81, RAB21, SCARA3, SLC18A3, NDRG4, SLC25A12, ATP6V1D, CFAP69, SELENON, INVS, DROSHA, AGA,
CCNL2, PCGF6, UHRF1, SDC1, GBP3, BABAM2, LPAR1, ANO6, MFSD6, ADAMTS9, RFC4, GALM, REEP3, DIMT1, ZNF716, IMPDH2, KNTC1, SLC35A4, CDC42EP3, CCDC186, YDJC, ELK3, STPG4, APOC1, RORB,
RAD23A, ELMOD2, STRADB, FMNL2, CFAP206, ATP5F1C, NEK7, CYLD, MEIS1, TNRC6C, RARG, SLIT3, TFPI2, TMEM236, TMF1, AOC2, EHD2, HHAT, KCNRG, OR4F3, APOBEC3D, IGFBP3, OSBPL3, OAS1, MPND,
POLN, CIPC, SKA3, HSD17B12, FAM163B, KLHL7, CUL4B, TFDP1, EMC7, DNAH14, CCDC34, ASB3, TMEM167B, GSTM2, PRR11, ERMP1, WASHC3, SPOCK1, SYT11, ZNF718, EMC8, ZNF595, SGSM1, TOP2A, ANXA2,
DSEL, GBP1, MDGA2, UBE2S, RUMY3, NUP210, SYNE2, RNF26, SERPINH1, NSDHL, EXO1, GATA4, GFPT1, ZNF474, WBP11, FAIM2, PCDHB5, HACE1, JPT1, NSF, ACSL4, TOR1AIP2, RMND5A, IK, ABL1,
ALDH18A1, GBP2, PRR13, STOM, POM121, ELAPOR1, H3C14, SECISBP2L, DERA, MB21D2, NR1D2, CMKLR1, ZNF600, ELOVL4, MCM3, DAPK1, IGFBP5, JMY, CSRP2, MAP3K2, CNN2, TAF1, IGLON5, YAE1, DUSP26,
RTL1, CSRP1, H2AC4, DIAPH1, HEATR5A, H1-5, KDM5B, DSN1, CENPF, PPEF1, EMP3, RANBP6, HSD17B7, SESN3, PPARD, OR4F29, CUBN, PHEX, POPDC2, LRRC34, RUMY2, LRP12, CSPG4, POLE2, OR2L3,
SLC23A2, ARHGAP42, MMP2, PHKG2, CEP55, FAM114A1, MBD5, SCD, SNRPN, SRSF12, OAT, ENTREP3, ENOX2, AKTIP, TGOLN2, GNA14, GPR162, KDM4F, ITPRIPL1, PEX12, HNRNPUL1, ZNF493, KDM4E, SLCO4C1, MYBL2,
ACACA, ABCA12, DDX25, COQ10B, TMEM51, NAV2, POLR2D, ANKRD42, MCM8, SESTD1, FABP3, MMP15, SLC41A3, CCDC80, LAMP5, WASF2, CDK14, TBC1D1, DENND1A, KCNAB1, DPF2, DPYSL3, ZNF486, POGLUT3, LRPAP1,
GET3, RGS2, TMED6, BRCA2, CDC7, OIP5, DUSP10, AZGP1, CGAS, COX7A2P2, MPV17L, TEAD2, TMEM130, MAGI2, SLC2A14, CNTN1, GJC1, CBLL2, CENPN, EFNA4, RPH3A, LDHAL6B, SAMD4B, CTSK, OR4F21,
WBP2, BCAP31, PLIN2, TICRR, CENPU, NPRL3, LRRCC1, PJA2, MAST4, GARIN1A, DENND11, KDELR3, MSANTD4, SPATS2L, CDK2, FUCA2, FKBP4, PDE3A, TSPYL6, PTGER2, RERG, SCYL2, TMEM254, IMPG2, ZNF362,
RHNO1, DYRK1B, GPR75-ASB3, ZNF728, PNMA1, LIG4

Study: PMC4540202
